positive regulation of circadian sleep/wake cycle, sleep
Drosophila melanogaster, Gene Ontology annotations

Any process that activates or increases the duration or quality of sleep, a readily reversible state of reduced awareness and metabolic activity that occurs periodically in many animals.

Identifier: GO:0045938
Synonyms: positive regulation of sleep; up regulation of circadian sleep/wake cycle, sleep; up-regulation of circadian sleep/wake cycle, sleep; upregulation of circadian sleep/wake cycle, sleep
Parent terms: is a positive regulation of circadian rhythm; is a regulation of circadian sleep/wake cycle, sleep; is a positive regulation of behavior
Regulates: positively regulates circadian sleep/wake cycle, sleep
Aspect: biological process
Evidence codes: IMP mutant phenotype

Genes annotated directly (18):
- Acer (Angiotensin-converting enzyme-related): involved in, IMP PMID:21270318
- bgm (bubblegum): involved in, IMP PMID:25409104
- BTBD9 (BTB (POZ) domain containing 9): involved in, IMP PMID:22658601
- cue (cueball): involved in, IMP PMID:25409104
- EcR (Ecdysone receptor): involved in, IMP PMID:20215472
- Ets96B (Ets96B): involved in, IMP PMID:27280443
- Hk (Hyperkinetic): involved in, IMP PMID:27487216
- hll (heimdall): involved in, IMP PMID:25409104
- homer (homer): involved in, IMP PMID:22532843
- Ih (I[[h]] channel): involved in, IMP PMID:22574167
- mir-92a (mir-92a stem loop): involved in, IMP PMID:28276426
- mld (molting defective): involved in, IMP PMID:20215472
- Nca (Neurocalcin): involved in, IMP PMID:30865587
- qvr (quiver): involved in, IMP PMID:18635795; IMP PMID:27487216
- Sh (Shaker): involved in, IMP PMID:27487216
- Shab (Shaker cognate b): involved in, IMP PMID:27487216
- SIFa (SIFamide): involved in, IMP PMID:24658384
- wake (wide awake): involved in, IMP PMID:24631345; IMP PMID:29174887
